Set: PMC2808058 F2
Species: Homo sapiens
Database: Enrichr library PFOCR Pathways 2023
Study: PMC2808058
Set type: genes read from a pathway figure of a published paper
Resource: https://pfocr.wikipathways.org/

Genes (9):
CTNNB1, FGFRL1, EGFR, FGFR2, NOTCH1, IGF2R, IGFBP3, SOX4, DLL1
